Organism: Mus musculus
Source: Gene Ontology annotations
Aspect: biological process
Evidence codes: IMP mutant phenotype

Genes annotated directly (1):
- Shh (sonic hedgehog signaling molecule): acts upstream of or within, IMP (occurs in mesenchymal stem cell; occurs in pelvic urethra of male) PMID:12221011

GO term: mesenchymal smoothened signaling pathway involved in prostate gland development
The series of molecular signals generated as a consequence of activation of the transmembrane Smoothened-type protein in the mesenchymal cells of the prostate that contribute to the progression of the prostate over time. This process contributes to lung development.
Identifier: GO:0060783
Synonyms: mesenchymal hedgehog signaling pathway involved in prostate gland development; mesenchymal hh signaling pathway involved in prostate gland development; mesenchymal smoothened signalling pathway involved in prostate gland development
Parent terms: is a smoothened signaling pathway; part of epithelial-mesenchymal signaling involved in prostate gland development
